Organism: Rattus norvegicus
Source: miRDB v6.0
Method: targets predicted by MirTarget, scored from 50 to 100; a score above 80 is most likely real

Predicted targets, score 80 to 90 (4):
Ahcy, Foxj2, Npat, Smarca1

microRNA: rno-miR-1247-3p
